# Bed nuclei of the stria terminalis, posterior division, strial extension

Organism: Mus musculus (genes given as human orthologs)
Source: Harmonizome dataset Allen Brain Atlas Adult Mouse Brain Tissue Gene Expression Profiles
Set type: tissue
Association: gene-tissue associations by differential expression of gene across tissues
Measurement: gene expression by in situ hybridization

High expression (1049):
CRLS1, HNRNPH3, LRP2, EDN1, ARHGAP10, UPK3BL1, LOC101929327, PPAN, SLC8B1, IL10RA, MIEF2, USF3, TRIM72, POLR3B, BHLHE23, MARCHF9, CRHR2, SYT6, RGS20, SPICE1, MKI67, PABPC4L, RIC8B, LCA5L, CTPS1,
RGS2, AP5Z1, RBM28, SPOCK3, FYB2, GOT1L1, RRM2, CCNA2, TNFSF13, MAK, SAXO4, ERICH6, GPX8, LRRC46, NUPR2, CCL25, MUSK, PRRC2C, ANKUB1, HFM1, RPTN, DZIP1L, RSPO1, LPO, SOX4,
KCNJ2, BUB1B, CROCC, SPATA18, CLEC4D, TCEAL7, SPTBN1, ERGIC2, TENT2, DAPP1, TAAR2, ITGAM, HTR1B, OR4K5, CLIC6, ADAM7, DNAH12, SOX8, SACK1B, RMDN1, ABCA9, HAO1, SNIP1, TMEM52, MED16,
CCNL1, WHRN, CCND2, PDPK1, KLHL38, C2orf69, ZSWIM5, DSG2, CDK4, EGFR, CD209, CA9, COL4A4, RARRES2, TTC21A, PNP, E2F5, WDR86, B9D1, MRPL41, FGFRL1, TIFA, TRIAP1, CD9, CFAP100,
NFKBIB, KCTD11, MEFV, CASD1, PAX1, MSX2, ITGA5, ALG10, TRIP6, RGCC, OR51T1, VIT, AK9, ALPL, C3orf70, ZC3H12D, CFD, BAHCC1, OR6K2, TXNDC16, SESN2, CHUK, TSGA10, HEXB, RAD9B,
FAM216B, LRRC20, CFAP43, HMBS, MYCBP, SLC30A5, FBXL13, CKAP2, ZNF780A, LY6G5B, RNPEP, MNMIP1, SRSF7, CHMP3, TMTC4, MLF1, OSR2, ARL5C, SOFU1, DESI2, MAN1A1, RDH5, POLD1, CAPN7, NPL,
GFER, MGMT, MAD2L2, U2SURP, AK7, BCL11B, PHTF1, PTPN5, CAPSL, CXCL12, CEP89, LRRC36, PDYN, FAM229B, IDH2, TRAIP, SBF2, LOC101929469, USP2, NXN, TDRD5, CABCOCO1, MOXD1, CHIT1, EBNA1BP2,
ARHGAP23, CA11, DNALI1, LARP7, SPATA22, REG1A, SLC30A2, PRLR, ITM2C, MB, CXADR, PHKA1, SRCAP, DYNLT4, SELENBP1, DNAI4, ADGRF4, CFAP126, DGAT2, LCA5, PLEKHG2, AFG1L, MFRP, S100A13, DOCK2,
ARHGAP28, MR1, TOMM70, C1orf115, BICC1, PRR32, CFAP70, ADGRB3, PHF14, KCNQ5, TRPC4, DUOX1, SLC25A27, TPST1, AMPD1, CDC42EP3, KCNA4, FAM171A1, CRYBG3, GABRR1, HIGD1A, CD93, NAAA, CDK6, GADD45G,
SESN3, MAN2B1, RRM1, DPEP1, LRP6, SMPDL3A, TAAR9, MROH7, ENKUR, SYS1, PCOLCE2, COL6A1, WWC1, DUSP11, SPAG16, DRC11, SLC27A1, DLX6, DACT1, RNASET2, FPGS, LARGE2, PALMD, GNB4, OR1L6,
KAT14, PPP3CA, NUSAP1, AWAT2, MYT1L, KCNMB1, HNRNPM, KDM3A, TDRD6, CCDC78, CYP2C18, RBM27, CFAP44, SPEG, KATNA1, CD55, COQ10B, GNAT3, CTSC, EPO, SPIC, SPESP1, MARCHF10, CRELD2, METTL9,
RAD18, LZTS1, SLC2A1, GALR2, NMUR2, REM2, UGGT2, CDHR3, STK26, SUN2, SMPD3, SSPN, GUCY1A1, PHC1, SAXO2, ST18, NT5DC1, GPC2, AKNA, RTL1, IPPK, KLHL7, CNST, GNAL, AP4M1,
KLF2, PSME2, CLEC14A, INTS14, LSM11, UPK1A, GPRC6A, ADCY5, PCMTD2, CHRNA10, SH3RF2, RBP1, TWF1, EFCC1, GPR83, ERICH6B, DRC7, SRSF11, ARHGAP42, LRRK2, MIA, PPP1R2, TIMM10, ZNF704, ZNF287,
SFI1, ACAA2, SMARCA1, MCMDC2, HYKK, STRN, POLA1, LMNB1, DYNLRB2, ZFYVE21, TMEM107, ZNF474, MSS51, FKBP1A, GAL3ST2, NFKB1, ZNF655, IL36A, DRD1, AVPR2, ZDHHC7, MYO7A, SYTL1, RBM12, THBS1,
MSRB3, MRGPRX3, TMEM131L, PDLIM4, PARP2, STEAP1, KL, NUP205, DNAH2, KIF24, EZR, ANKRD44, NEDD9, PLIN2, DRC3, IRAG2, SLC16A9, TMEM258, SH2B2, CORIN, GPR88, ZNF280C, CHMP1B, C20orf96, DLEC1,
INPPL1, MYF5, HNRNPDL, C1QA, GRINA, TTLL8, TM4SF1, CCDC175, AQP1, INF2, MSL1, WFDC9, CHRNA2, KIF9, MAB21L4, NTRK2, EEIG1, NOXA1, ADORA2A, FLRT3, TRANK1, LIAT1, LBR, CFAP45, FANCC,
CENPE, HOXC9, RPS6KA5, TNFRSF19, CLK1, UBXN10, CAPS2, VWA3A, STEAP4, RUBCN, TTC16, FUBP1, PCDHGA12, MAP3K19, TYROBP, CCDC169-SOHLH2, GDF15, VSIG2, ADH1C, GRK5, RPS6KA4, ZFP36, COX18, RASD2, FAM110B,
ESR2, OR3A3, PDE10A, SRSF1, ZNF76, CDH26, ANGPTL4, SF3B1, NR2E1, ZSWIM6, TEKT1, ST8SIA3, BCLAF1, RAB31, RGS9, TBC1D8, ALX4, C7, CST5, SNX25, SMAD4, NUDT13, THBS4, ZBTB49, F13A1,
GNG7, CEBPA, ZMYM5, OR52H1, TINF2, SAPCD2, RARB, TOM1L1, RCN1, CYTIP, FXYD3, STAT4, SLC22A2, ZNRF1, LIMD1, GPRIN3, RD3, TTR, BRAF, DNAAF3, TCTN3, VN1R4, HNRNPH1, ARL13A, ADGRL3,
CSRP2, SYNDIG1L, CFAP65, H2AC4, INMT, RASSF9, KIAA0753, DNAH5, ZNF182, DRC1, ARHGEF9, TRMT61A, DERL2, LAMP2, SORBS3, TRERF1, GPR6, OSBPL8, AUNIP, OC90, ELOVL7, SOX2, EFHC1, SGMS2, CCDC180,
LSM10, KLHDC7A, TPX2, PRAM1, CAB39L, GAMT, CD4, GPHN, CCND3, EYA4, C11orf52, FAM8A1, MAT2A, APOE, NCSTN, CCDC6, PPP1CB, FAM110A, RBBP9, SMIM5, ZNF91, CLVS1, CEBPD, HEY1, LRP1B,
BST1, SH2D5, RAP2B, ZDHHC4, TMOD3, TAF1A, HIRIP3, PRKAR2B, PCDHGA10, CACNA2D3, ANKRD53, LZTS3, SPA17, KIF17, CACNB1, IVNS1ABP, NPAS2, APOF, DNAI7, MOB1A, CFAP141, TMEM186, CHTF8, F5, TACR1,
ATP2C1, ODAD1, CPNE5, ARVCF, WFS1, LRRN4, GPR19, RNASE6, SMG7, USP12, RPS6KA2, FKBP9, EED, RCC2, MCCC2, OR11L1, RERG, CRABP1, FGF2, CNPPD1, PCDHGA9, FAM221A, TEX11, SREBF1, ATXN7L2,
LSMEM1, LOC100652824, C16orf54, PLEKHA3, MSL3, POU3F4, BAZ1A, RBM47, OR4N5, KDM6B, TMEM215, DRD2, P2RY12, TG, PLK2, EXOSC5, CSMD3, DTWD2, LAMA3, TIAL1, PLA2G4F, CEP128, DNHD1, KCNG3, CA14,
CLHC1, XRN2, TMEM237, TMEM273, ARL4D, DHX32, ARHGEF39, MAP2, EPHB1, MN1, PDGFRA, SERPINA9, BHLHA15, NID2, MNAT1, METTL2A, ECEL1, TAF15, ZNF668, SLC2A9, CLDN2, ZBTB20, NFRKB, TTLL9, SYCP2,
FBXO36, LVRN, ACACB, ACE, ACADSB, SIM2, LMCD1, CLCF1, CALB1, AGER, GSG1L, ARRDC5, TTYH3, PPFIBP2, HFE, ADSS2, CACNG3, FAR1, PRKCE, LTA4H, IGSF5, AKNAD1, FXN, CLDN1, EGR4,
MYBPHL, C19orf18, SLC9A3, PBLD, ERC2, PPP1R1B, NID1, CIMIP4, ISLR2, SLFN5, ARHGDIB, SLC1A2, SORCS3, MAGEA11, CD63, CCDC146, AKAP8L, DENND4A, CHMP6, TRPV4, GAD1, TMED7, GNB1L, LRATD1, GNRHR,
SPG21, SCN5A, LENG9, ARG2, CPT1A, HEPH, RIPOR2, TMEM72, SEC61A2, ZNF205, PMS1, ELMO3, CYP4F2, CHRM4, SGK1, NEU3, TWSG1, TRIOBP, HSF2BP, SLC15A4, COL9A3, CEP162, ACTN1, LMTK3, PLEKHA4,
GRM3, DNAH9, CNMD, HNRNPAB, TTLL6, MROH9, SORBS1, CACNA1H, SERPINE2, AK8, POSTN, AOC3, TTC7A, ALOX15, PGPEP1L, LONRF3, FFAR3, PHGDH, CDT1, CHKA, POLR1G, EFHC2, TMEM47, COX15, IGFBP7,
ARAF, FGF17, NAA30, TAB3, FOXS1, ATF7IP, CEP63, TTYH1, PBXIP1, SRRT, AQP8, DPY19L3, RNF34, NUP160, FCRL5, LYRM9, EVI5, RXFP2, RNASE4, TYW5, SLC16A7, HDGFL3, ACOT4, EHD2, YBX1,
ADGRG7, LRRC7, BBS2, KCNA5, DDAH1, S1PR3, FZD5, COL8A2, NETO1, AKAP7, NAB1, PLD3, PRC1, BPIFB6, NCR1, SCP2D1, JAK2, PMEPA1, SOX11, XKR8, AQP2, SNRNP35, SOWAHA, FNDC9, PWWP2B,
CDK13, CCDC9B, GCNT3, APOLD1, BRF2, SFPQ, QPRT, SIM1, TMEM205, NDOR1, FBXO25, CDH16, SMIM8, STXBP3, TSSK4, NAGPA, TRPM3, TSLIG3A, RBFOX1, PLCD3, SPTBN4, PPP2R2A, SYNGAP1, SCUBE3, ABCA4,
CASQ1, ESCO2, KCNK18, NASP, C11orf96, FZD4, GPRASP3, EFS, JPH4, GJB4, GSN, PDS5B, SMARCD1, SEC22A, DOCK10, TRIM59, CORO2A, TTC12, CNTNAP3, P4HA1, YLPM1, JMY, SPDL1, GGH, FBXO22,
SP8, ZMYND10, CENPF, NACC1, POLR3H, GRM7, TMEM54, SLC45A2, TMEFF2, PCOLCE, RASGEF1B, SELPLG, PHC3, B3GNT2, TMPRSS15, SMCO2, SRL, DCAF13, RIBC2, PGLS, MCCC1, ARPC2, ALDH3B1, RRP1B, S100A1,
MAPKBP1, MRTFA, TRHDE, CBX7, FLT1, PPP1R9A, TMC2, TAFA3, TBX19, LINGO3, GADL1, FLNA, MORN3, DNAH11, COCH, HPGD, DSTYK, CDHR4, GPR146, LMO2, TDRD7, INPP4B, PYROXD1, TRRAP, DMAC1,
NIN, ITGAV, NAA50, CST6, MEIS2, WDR62, CEMIP2, FITM1, CFAP263, MDH1B, ITGB1BP1, SYT10, COPZ1, PDILT, RAB40B, CFAP90, ADAMTS5, SYNPR, GRIA1, PPP1CA, FAM114A2, MFGE8, DSG4, CRACDL, LTBR,
BPIFB4, SH3GLB2, NR4A3, AEBP2, GRIK2, KCNIP2, GNAI2, S100PBP, LYG2, TBX22, CDK19, HRAS, CCDC187, TNFSF8, PIM1, GRIA2, PHYKPL, ECRG4, IMMP2L, CDH17, CFAP91, CHSY3, HACL1, MXRA8, GRIK1,
ZNF296, FLVCR2, MMP2, PLOD2, MAP3K1, H1-2, GLI3, NPHS2, SNTB1, EPHX1, RPL7L1, SRM, TRMT5, CETN1, DDX52, IGBP1, CDH8, PPIL6, CDC42EP4, GPX1, SH3PXD2B, CLEC16A, ID4, CFAP251, CSNK1G1,
CWC22, CRB2, FXYD5, VPS50, MINDY4, NEB, ZBTB25, CXCL10, PIGS, MYO1A, BRME1, NR1I2, PCDHGA6, GNG10, DGKH, SERPINH1, KY, PDE4DIP, BTLA, FADS2, NUP37, CSRNP3, DRD3, FOXO3, IQUB,
MSN, OTULINL, RALBP1, PLTP, ALDH2, KIF11, IMP4, SLMAP, HIPK1, ZIC3, TKTL1, ABCC12, ALX3, P2RY1, DLC1, PCDHGA8, FAM117B, SHKBP1, WDR37, CRYM, MATN2, THOC2, PCSK1, OCA2, ATP10B,
ABCD1, BCAP29, PRDM9, CXCR4, EMSY, OR10V1, SHANK3, SHISA7, ATP11C, ODAD4, MBD3, GGA1, CLEC1B, ZNF516, IL36R, CFDP1, FGFR4, EDN3, GNG5, TCAF1, FAM161A, CCR2, DDX5, PROP1, STAG2,
SLC22A3, GTF3C1, SLC22A25, SLC32A1, CDKL3, AMFR, MYBL1, RAB5B, CALML4, TBPL2, ELMOD1, FOXM1, TP53I13, LRRC72, SPATA16, CDKN1B, SCNN1A, PPP2R2D, PER2, BACE2, RELN, CIRSR, APOA1, ABHD2

Low expression (547):
RNPS1, CSNK2B, WASHC5, MFSD6, CNOT4, EFCAB7, CRACR2B, EIF1AD, TRAF3IP3, PGGHG, CDYL2, AIMP2, SNX12, MASTL, ELOC, C10orf88, SATB2, RUSC2, COIL, SENP1, EML4, RAB5IF, SLC38A12, NAA20, STXBP1,
ADA, TMEM9B, MAP4K1, MRPL11, ALG2, MRPL32, PIGC, ST8SIA5, PCYT1B, VPS16, GAB2, SNRNP25, LMAN2, TRIR, PSTK, IL5, POU4F3, ABHD8, APBA1, TCERG1, PIP4P1, ZNF623, PCDHAC1, SPATA20, INTS8,
POLR3K, KLC2, LIPG, RNPEPL1, VARS2, SLC38A7, KLHL42, EMC9, AZIN1, RAB43, FUNDC1, UCHL5, GNPTAB, CDC26, C12orf42, SNRNP48, ZNF354C, THOC1, MAD2L1, SZT2, HDAC10, ST3GAL3, MEF2B, CCDC71L, PIEZO2,
SLAMF6, ZFYVE19, CNR2, TRMT6, SUCNR1, SLC25A46, FIGNL1, REX1BD, TBX10, WIZ, SLC5A1, OLFM1, KLHDC2, MPL, SLC5A11, ZFP42, CYB5B, SNPH, SYNCRIP, MRPL47, BRICD5, EXOG, LIFR, SNAP91, PRDM6,
LRRN4CL, CIP2A, EIF2B4, NUDCD3, LAMTOR4, DND1, NR1I3, USP16, USP36, THAP1, ZNF770, COX6B1, CD34, HMOX2, TM6SF1, KSR1, TNFRSF21, IGSF21, GPR18, SDHAF3, LYSMD3, NFIL3, CDS2, ENOX2, CLYBL,
PIRT, SRP68, ALG1, HLCS, EFR3A, FETUB, NOX3, TMEM192, ZNF697, INVS, FGB, PRELID3B, MYBPC2, SEPTIN14, TRMT9B, GON4L, C2orf68, C1QTNF3, SKAP1, IDI1, ANGPT2, MRPS22, INCENP, TAX1BP1, RAP2C,
MYADML2, GSC, PPP2R5E, PPM1G, TXK, PMS2, CCL22, ATP6V1A, GALNT15, OSBPL6, MSH6, GALNT4, TAGLN2, AMPH, SASS6, GCAT, VMO1, DPY19L4, STK35, TNK2, DYNC1I1, ARL5A, SLC39A6, GTF2A2, ARHGEF1,
B3GALT2, EGFL6, CITED1, GAS2L3, CEP250, ACACA, GJA8, SYT13, LOC102723903, ABT1, UBXN2A, PSMB1, UNC13D, C17orf67, ZNF471, SIRT3, ZG16, TMPRSS11D, UGT2B10, CCS, SYN1, ZZEF1, HAX1, MRPL4, MAP2K2,
PROC, SLAMF7, ITPKC, CLINT1, LRRC24, DPYSL4, NRBP1, PRMT7, PSME3, XKR7, TRIB1, RNF115, POLRMT, TOMM40L, PLA2G4B, GATAD2A, LPAR3, APOC4, PIN4, TMEM143, TRIB2, SLBP, SMOX, ALKBH4, GLE1,
JAK3, PTPN20, C5AR1, B4GALT5, PRDM5, DAXX, ARHGEF37, LRRC66, KRTAP13-2, ZNF865, DQX1, ENSA, C18orf54, CHCHD1, CS, VSX1, SPTA1, PPM1L, FAM47A, ULK1, GALE, SFN, GPR119, NUP54, SELENOT,
ATL3, TMEM128, SLC30A3, CLN8, MSH2, CAD, CPEB1, FAM168B, NIPBL, CISD1, RXYLT1, PPP6R2, IRAK4, ABCA5, FAHD1, EPB42, RTN2, MED8, RNF40, TAF9B, PFDN1, KCNU1, PATZ1, ADAMTSL4, KIAA0825,
ESRP2, KRT4, DOK5, AARD, CEP20, TMCC2, ANKRD34A, SAMM50, OVCA2, DFFA, SEC23A, TBC1D19, RNF167, LRMDA, STK3, ATP5IF1, GNL3, MBNL3, MMAA, M6PR, WIPI2, TMEM135, GLRX, PPFIA1, KATNB1,
SLC12A7, NFKBIE, JAGN1, CBR1, CD96, SIRT5, TRMT112, VASH1, PITRM1, ZNF585A, MAFG, ZNF691, SIGLEC9, CDK16, FKBP3, KPNA4, COG5, TRIM31, HS1BP3, SH3GL2, CABP7, RAB10, KGD4, ARHGDIG, ITGA7,
PAICS, CDKN3, MYDGF, SRP54, TADA1, PLA2G10, NDUFAF2, INPP5E, MREG, PCDHA12, NPVF, PIP4P2, TICAM2, ARL4C, HAPLN4, TXNDC15, ZNF622, NTN3, COMTD1, SLC25A22, GNPDA1, DNASE1L1, CDKN2D, GDF2, NAA15,
ZBP1, LRRC49, ARMCX3, FAM162A, BTBD3, NOL11, LMBR1L, SEPTIN3, NOP53, REEP6, HYAL2, LDHD, SACK1H, RIGI, CLDN10, NUTF2, SLC9A4, TMCC3, RABL3, PPP2R2B, RPS6KB1, CCL21, FNDC11, ABCB6, RPP25,
TNMD, IDNK, ARMH4, CCNH, PEX10, KRT27, MEOX1, UTF1, MANBA, DNAJA1, ZNF367, PRMT3, MED12L, MINDY3, GTF2B, SERAC1, USP49, MPP4, MAP3K21, CAMK2G, NIF3L1, SCN1B, TMPRSS11F, RNF130, VPS26C,
CMAS, ISY1-RAB43, RRM2B, POLR2B, AZIN2, ZDHHC5, POLR1C, NAA60, PDE4A, SLC35F6, CRIPTO, STMN3, PPP3R2, FAM234A, MRPL27, FIBIN, IFI35, SLC47A1, OTUD6A, SYNE4, MSRB2, RBBP5, MYSM1, DTNBP1, RPGRIP1L,
ERP29, IL2RB, POLR1B, ACSL6, AIFM2, SCRG1, ZFP3, TAT, CLEC12B, CABLES2, IDE, NKRF, SNRPD2, HPS3, SMYD4, TMEM117, ASB6, ZYX, ACAD11, TRPC5, SEC16A, APLNR, MCUR1, DGKQ, ICE2,
GRSF1, SAV1, B3GNT5, TAF2, RBM41, TSKS, UNC5C, TUBD1, USP8, CRADD, NYNRIN, TRAPPC4, GNAS, TBCB, TOLLIP, LYNX1, LYPLAL1, PHB2, PCDHB16, MARCHF2, HEATR5A, ISX, SLC36A1, P3H1, SLC25A36,
HACD1, MAST1, RMND1, UBE2V1, DDX56, GAB3, CCR9, GPATCH11, SLC27A5, ZNF560, LOC100129361, LIAS, TMEM87A, B3GALNT2, APH1B, AP1M1, PIR, NPDC1, OR13D1, CDC42BPB, CD40, FBRS, ETV6, SPMIP3, SLC2A8,
DIAPH3, MRPL17, ASB9, KPNA1, LZTFL1, PEX11A, ERGIC1, LCK, ARHGEF19, NAP1L3, ABHD17A, KCNC4, SLC17A5, PPM1A, NUAK1, LKAAEAR1, PGBD1, RDH11, ACAT1, BNIP3, TMEM147, GAS1, NCOA7, SLC28A2, GEMIN4,
ZNF35, DCDC2, PSMC3, SORD, KLHL26, RC3H1, PDSS1, IDH3A, MAPK9, FOXK2, CXXC5, HPS6, CRLF1, POFUT4, TRMT10A, ASTE1, SEC11C, MRPS34, ARHGEF26, PACSIN3, MNT, TWIST1
